Organism: Mus musculus
Source: MSigDB 2026.2.Mm, Mammalian Phenotype Ontology

Members (28):
Mrps18c, Mrpl44, Mrps22, Eif4e, Dis3l, Rnh1, Eif3f, Ak6, Mrps12, Cdk5rap1, mt-Tl1, Eif3e, Ythdf1, Angel2, Mrps34, Gfm1, Mrpl22, Pus1, Rack1, Cox14, Eef1d, Caprin2, Mrpl3, Mtfmt, Lsm14b,
Csde1, Manf, Znhit3

Gene set: MP_ABNORMAL_TRANSLATION
any anomaly in the cellular metabolic process in which a protein is formed, using the sequence of a mature mRNA molecule to specify the sequence of amino acids in a polypeptide chain; translation is mediated by the ribosome, and begins with the formation of a ternary complex between aminoacylated initiator methionine tRNA, GTP, and initiation factor 2, which subsequently associates with the small subunit of the ribosome and an mRNA; translation ends with the release of a polypeptide chain from the ribosome
Exact source: MP:0013272
